Organism: Mus musculus
Source: MSigDB 2026.2.Mm, Mammalian Phenotype Ontology

Members (13):
- Fto (FTO alpha-ketoglutarate dependent dioxygenase)
- Vav2 (vav guanine nucleotide exchange factor 2)
- Adipoq (adiponectin, C1Q and collagen domain containing)
- Vgf (VGF nerve growth factor inducible)
- Slc6a2 (solute carrier family 6 (neurotransmitter transporter, noradrenalin), member 2)
- Vav3 (vav guanine nucleotide exchange factor 3)
- Chga (chromogranin A)
- Nppa (natriuretic peptide type A)
- C2cd5 (C2 calcium-dependent domain containing 5)
- Acvrl1 (activin A receptor, type II-like 1)
- Agtr2 (angiotensin II receptor, type 2)
- Pomc (pro-opiomelanocortin-alpha)
- Cacna1c (calcium channel, voltage-dependent, L type, alpha 1C subunit)

Set: MP_INCREASED_ADRENALINE_LEVEL
greater than the normal amount of adrenaline, a catecholamine hormone that stimulates the adrenergic receptors and that causes systemic vasoconstriction and gastrointestinal relaxation, stimulates the heart, and dilates bronchi and cerebral vessels
Exact source: MP:0030761
